acute myeloid leukemia (part 3 of 3)
Mus musculus, Rat Genome Database disease ontology annotations

A myeloid leukemia that is characterized by the rapid growth of abnormal white blood cells that accumulate in the bone marrow and interfere with the production of normal blood cells.

Identifier: DOID:9119
Synonyms: acute myeloblastic leukaemia; acute myeloblastic leukemia; acute myeloblastic leukemias; Acute Myelocytic Leukemia; Acute Myelocytic Leukemias; acute myelogenous leukaemia
Parent terms: is a myeloid leukemia
Child terms with annotated genes: acute promyelocytic leukemia (63); childhood acute myeloid leukemia (1); acute erythroid leukemia (13); acute myelomonocytic leukemia (7); acute megakaryocytic leukemia (25); acute monocytic leukemia (3); Familial Platelet Disorder with Associated Myeloid Malignancy (3); Therapy-related Acute Myeloid Leukemia (4); Familial Erythroleukemia (1); Monosomy 7 Myelodysplasia and Leukemia Syndrome (1)
Evidence codes: EXP inferred from experiment; IAGP association of genotype and phenotype; IDA direct assay; IMP mutant phenotype; ISO sequence orthology

Genes annotated directly: ISO from ClinVar, continued:
Zfp414, Abcb4, Ca11, Opcml, Rcbtb2, Smtn, Il27ra, Wt1os, Stx1a, Spcs3, Qpctl, Usp9y, Cep120, Pcgf5, Deptor, Creld2, Sbno2, Kpna6, Tmtc3, Fndc3b, Ctdsp2, B3galnt1, Mrc2, Etfbkmt, Faf2,
Xirp2, Adpgk, Nr6a1, Hsd17b12, Ganab, Pla2g2f, Abcc1, Med11, Aco1, Tbc1d10c, Rps6ka3, Rpa1, Scaf4, Fscn3, Emx2os, Tmx3, Slc35c1, Pafah2, Lmo7, Gsdmc, Arhgap25, Fam162a, Capn7, Ehhadh, Tle4,
Spidr, Jph3, Sfi1, Ubtd2, Tmem245, Nell2, Srp68, Entpd5, Srek1, Mtss1, Dusp12, Steap4, Slc9a5, Dynlt3, Edf1, Tmem266, Psap, Ndst1, Tmem205, Pnldc1, Vps8, Trank1, Chchd3, Tmsb4x, Med13,
Babam2, Ttc13, Soat1, Prrg2, Zc3h6, Grik1, Pank2, Ube2g2, Calcr, Casc3, Ppat, Pdk1, Prkcb, Fbxo28, Smim20, Shprh, AU040320, Gnai3, Gtf3c3, Zfp9, Tmigd1, Skap1, Nvl, Tdrd3, Lcn10,
Mettl16, Snd1, Trip13, Cd300a, Barx2, Cr2, Vti1a, Dele1, Grk1, Bltp3a, Rragd, Fcgr4, Setd1a, Ets1, Ift54, Dhx8, Hacl1, Kcnc3, Exosc8, Btnl1, Sco1, Gnpda1, Sec61a2, Utp6, Sulf2,
Iqsec3, Eps8l1, Morn3, Rap1gds1, Oxnad1, Smarcc1, Heatr5a, Mios, Slc25a43, Sfmbt1, 4930503L19Rik, B230219D22Rik, Plekhm3, Dclk2, Otog, Dynlt5, Serinc2, Cerk, Sipa1, Fcrl1, Dock4, Nfrkb, Zfp846, Mme, Topbp1,
Rnf169, Gtpbp1, Usp46, Slco4c1, Frmd8, Clcn3, Ttc38, Slc36a4, Rnf145, Ints6l, Lsm14b, Scml4, Spred3, Pitpnm1, Ajap1, Adarb1, Xk, Ralgps1, Zfp518b, Gnl3l, Ovgp1, Cdca2, Emilin2, Pidd1, Pfas,
Mei1, Wdr47, Sorcs1, Nlrp9b, Mak, Gpbp1, Gars1, Ppcdc, Llgl2, Eftud2, Alox5ap, Malt1, Tbc1d32, Trim10, Med14, Eif3a, Glrx3, Mcph1, Zfp90, Syde1, Unc13a, Ktn1, Sppl3, Nsfl1c, Sanbr,
Arl1, Dek, Ark2n, Napepld, Itln1, Arhgef12, Irak3, Kin, Abl2, Mon2, Ppargc1b, Eif3d, Parp1, Safb2, Sptan1, Cndp2, Wdr17, Sh2d4a, Ipo8, Dock1, Robo4, Cdyl, Fus, Recql, Cd4,
Inava, Rbms2, Sap30bp, Arhgef11, Bbs5, Nek9, Kif16b, Grk3, Peli2, Pan3, Fbrsl1, Tab3, Pik3r6, Ptch1, Sel1l, Ppp1r7, Reln, Rbm19, Gemin5, Hectd1, Dtna, Dtnbp1, Tmem161a, Actl6a, Net1,
Sec13, Tm9sf3, Capn15, Gm6020, Sytl3, Ptpn18, Fkbp9, Mapda, Haus1, Rem2, Tnfsf13b, Lyrm1, Tmem190, Cd22, Dgkb, Iqgap2, Sox6, Gm13377, Mbd4, Cmpk2, Gpd2, Psmb4, Bcl2l13, Dnah2, Tbc1d9b,
Lipn, Wnt7a, Stpg2, Rpa2, Nup155, Ccdc172, Kdm4a, Nipsnap1, Zfp27, Heg1, Tspyl2, 6030468B19Rik, Smg9, Col23a1, Tph2, Mpp7, Slc17a6, Il1b, Smyd5, Trip4, Mtpap, Itprip, Pask, Cad, Umps,
Nalcn, Lpcat2, Sf1, Ltv1, Zfp575, Rom1, Efr3a, Mis18a, Sarnp, Urb2, Tmem170b, Zranb3, Mrs2, Pbrm1, 2510009E07Rik, Uqcr11, Nucleolin, Ehbp1, Ston2, Git2, Lrch3, Rnpc3, Map3k5, Sema6a, Pex13,
Cyp4f18, Slc25a44, R3hdm1, Klhl3, Tmem106c, Rbbp8, Prkca, Arhgef7, Topaz1, Abcf3, Ern1, Cacna2d1, Mcm3, Tex29, Ccdc93, Kif3a, Nrg1, Cyth2, Atxn1, Lgals3bp, Itgam, Anapc7, Ccdc120, Ttc27, Ogfod3,
Phtf2, Rnf168, Dync2h1, Ncor1, Arid4b, Glrx, Dennd5b, Ubn1, Rnf20, St8sia1, Nkapd1, Hyal3, P2rx7, Tex14, Colq, Ank2, Fam53b, Svbp, Tent2, Fam204a, Cbln2, Sft2d1, Cimap2, Smarca4, Pisd,
Fnbp1, Ccdc28a, Eif1b, Ywhaz, Slc15a4, Elovl5, Eif1ad, Hat1, Iqgap3, Dao, Cdc37l1, Man2b2, Ptpn12, Mindy1, Cnot1, Psmd5, Ep400, Upb1, Mis18bp1, Erp27, Brd1, Kif4, Efcc1, Tmem268, Avil,
Rps16, Atp8b2, Vgll1, Hscb, Bag6, Gnb4, Wdr12, Ndufb4, Atp13a3, Acrbp, Mkx, Rnmt, Lrrc23, Ltbp1, Gcnt1, Ralgapa2, Atp10b, Majin, Tceanc2, Snx1, Slc66a1, Eif2ak2, Gosr1, Stxbp3, Mast4,
Cdh26, L3mbtl1, Sap130, Shq1, Kif14, Mob3b, Ptpn14, Nedd4l, Map3k3, Ppp2r5b, Timm44, Grid2, Seh1l, Sec24c, Rad51ap1, Eomes, Polr1c, Tmprss11a, Brip1, Gna13, Slc12a8, Vmp1, Osbpl9, Arrdc3, Tmem63c,
Cth, Jdp2, Lrrfip1, Prps2, Dpy19l3, Snrnp40, Sf3b2, Dok3, Tent4b, Adamts13, Dars2, Zfp13, Snrpc, Chmp2b, Thpo, Flywch2, Loxhd1, Mapk9, Tcp11, Erbb4, Slc35d1, Camta2, Spdl1, Pde12, Loxl2,
Plekha2, Bdh2, Ints2, Czib, Ppwd1, Snhg15, Arhgef40, Wdr33, Abhd1, Snapc1, Hmga2, Nanog, Snapc3, Rufy2, Agl, Ttk, Trim5, Atxn2l, Scaf11, Hephl1, Exoc2, Thsd1, Camk4, Crybg1, Tcf3,
Riok2, Rbck1, Tut1, Sbf1, Ifngr1, Rsf1, Noc2l, Syt17, Fmn1, Nme7, Pde4c, Enpep, Rlim, Cntrl, Kpna1, Anapc5, Arrdc4, Incenp, Mdga2, Mindy3, Ccnl2, Ypel1, Alas1, Cpeb2, Dync2i1,
Dlk2, Clint1, Marf1, Stam2, Cggbp1, Pus7l, Triobp, Skida1, Mcm5, Atg3, Sema3f, Nfat5, Pip4p2, Tacc1, Abca6, Zfp280d, Tapbpl, Baz1a, Triqk, Stk38l, Cog2, Spmip8, Cybb, Cdc73, Mtfmt,
Catsperd, Fsd2, Arpc2, Epb41l2, Zbtb14, Dnaja3, Sycp2, Cdk2, Sf3b3, Tom1l1, Thsd4, Slc9b1, Gemin2, Fndc7, Grb10, Adi1, Poglut2, Vps13c, Lgals12, Elk1, Stab1, Cep83, Iqsec2, Thrap3, Pla2g15,
Plagl2, Trf, Mmgt1, Rpl22l1, Tnpo1, Orc2, Ift88, Ccdc154, Metap1d, Fbxo44, Hycc1, Gpr132, Cfap65, Metap1, Cd38, Henmt1, Nubpl, Mapk14, Themis, Exosc7, Fgfr1op2, Ccdc88a, Armcx4, Fam117b, Cct2,
Chn2, Pcnx3, Dnah3, Pde8a, Ppp1r3b, Ryr1, Gk, Rock1, Ildr2, Dzank1, Rab18, Micu2, Lrrc46, Gmeb1, Dgkz, Wdr3, Eef1d, Capn3, Cecr2, Spata13, Saxo2, Cd200r1, Prpf3, Gmpr2, Odaph,
Tatdn2, Ireb2, Mllt3, Cct3, Thoc1, Dnase2b, Rnf38, Fdx1, Lamp2, Fancl, Zfp692, Myo5b, Plaur, Tbck, Ccdc81, Nek8, Adgrg1, E2f7, Usp15, Lrrk2, Kbtbd12, Plcb2, Tti1, Isoc2a, Rbm3,
Stt3a, Cdhr5, Ccdc159, Usp38, Atl2, Fer1l5, Usp3, Klhl10, Myo5c, Dram1, Tma16, Spats2, Cdh10, Csad, Ltn1, Mfsd11, Rfc4, Klhl18, Napg, Dcp1b, Vwa5b1, Dpp10, Zkscan6, Myo9a, Cd55,
Slc2a5, Cpz, Btbd7, Tbx19, Hykk, Cenpf, Def8, Sp140, Prmt7, Cep350, Bpifb4, Ubr2, Itih4, Scamp1, Etaa1, Ark2c, Atad2b, Pcna, Map3k2, Ctso, Cd276, Aldh1l2, Chd7, Lamc3, Atg4c,
Ostm1, Tnpo2, Zbp1, Pald1, Bcor, Slc25a33, Psen2, Ppa2, Hfm1, Pcdh17, Prcc, Tmem209, Mpzl3, Usp1, Dtnb, 6430548M08Rik, Phb1, Hmgcll1, Atg2a, Ca13, Eapp, Dnah10, Pdzd8, Rmi1, Hopx,
Phldb3, Krt10, Bend2, Lcp2, Gcdh, Papss2, Rap2a, Prr11, Tnfrsf1b, Hnrnpa3, Trpc4ap, Actr3, Ipo4, Caprin1, Zdbf2, Ppp2r1a, Atxn7l1, Ctdnep1, Ahctf1, Adgrl3, Maz, Zfp618, Myo1e, Gnb5, Coq10b,
Mcm10, Bend3, Phf1, Paics, Dop1b, Wdr90, Clec4f, Setd9-ps, Galnt14, D630039A03Rik, Lin9, Acsl3, Tmem135, Cryz, Meltf, Tspo2, Nuggc, Saal1, Baz1b, Nr2c1, Fam20a, Nol9, Tbc1d5, Polk, Abhd18,
Crygs, Kif21a, Naalad2, Arfgap2, Ints8, Col5a3, Pik3r5, Rbm34, Lsp1, Terb2, Slc25a13, Armh3, Mybl1, Pigu, Tnik, Manba, Ceacam10, Yipf1, Kctd3, Gigyf2, Eml4, Pusl1, Ppp2r2a, Rps6kl1, Hk3,
Garin5b, Erich6, Fkbp15, Sptlc1, Cep85l, Slc37a3, Pms1, Blzf1, Ubxn11, Syf2, Satb1, Papln, Dlc1, Eml2, Tmem200a, Arhgap6, Crispld1, Arhgap1, Herc3, Frmd3, Rxfp2, Slc67a2, Ints3, Ralgps2, Dgcr2,
Gtf2a1, Fam174b, Traj18, Jph4, Pou2f3, Cmklr1, Chek1, Tcf7l2, Ccdc73, Myt1, Dym, Spag17, Txlna, Cybrd1, Nrsn2, Bsg, Myom2, Clec3a, Pde4a, Hnrnpm, Phaf1, Cyp11b2, Vstm4, Siglecf, Spag9,
Cluh, L2hgdh, Arfgef1, Inpp5b, Slc23a2, Ap1g1, Fbxl12, Zfp57, Map2k5, Cog5, Cdh17, Acadsb, Vezt, Uso1, Pappa2, Gtpbp2, Ufl1, Sipa1l3, Ccnjl, Map3k13, Sqle, Lsm12, Lef1, Rimbp2, Thumpd2,
Ido2, Usp33, Ptpn2, Ano8, Mcf2, Cbx4, Exosc5, Mdc1, Trrap, Lrif1, Cask, Tm7sf3, Vps18, Epha1, Usp9x, Fam184a, Grk4, Nrp2, Prnp, Cox18, Rbsn, Fn3krp, H2-Eb1, Iqcb1, Dctn5,
Serbp1, Tle3, Pias1, Zbtb20, Serpinb13, Slc9a7, Slc18b1, Ddx54, Raver2, Arap2, Wdfy1, Lmf2, Ncan, Ccdc186, Trpm7, Smim22, Dars1, Dnajc16, Cacna2d3, Tsga10, Ppef2, Adsl, Tln1, Arhgap21, Hamp,
Ssbp2, Tnks2, Mthfd2, Sult2b1, Kcnj2, Ralb, Sh3d19, BC048671, Dnah6, Atg2b, Fam234a, Cars1, Nckap5l, Gpam, Apc, Dmxl1, Il7r, Ppfia2, Susd2, Nek10, Agps, Gtpbp10, Stxbp4, Txn2, Aadat,
Ankle2, Ap2a1, Cdk5r1, Ccdc134, Clec9a, Hus1, Lzts1, Acss3, Rab22a, Lekr1, Brca1, Ppl, Fras1, Hmcn1, Glra3, Polr3g, Me2, Zap70, Rab23, Tbc1d2b, Elmod2, Hrh4, Ints12, Pde8b, Zfp266,
Clip2, Ppt1, Isoc1, Fndc3a, Eno1, Cast, Necab1, Papss1, Trappc13, Ncapd2, Atf6, Entpd8, Fry, Gfm1, Sptbn2, Akna, Npm2, Wdr26, Ppp1r2, Slc33a1, Chd2, Sugt1, Kars1, Dhdh, Xrcc1,
Il15ra, Ppfibp1, Katnal1, Map3k21, Fbxo33, Snx11, Ash1l, Mboat7, Rmnd1, Rnf4, 9430038I01Rik, Bpifc, Ifnar1, ZNF782, Ica1, Scaf8, Dip2c, Nt5m, Ccnd3, Ddx21, Aatk, Ltf, Anxa13, Neil3, Plscr2,
Emid1, Slc30a5, Csde1, Polr3k, Prol1, Skil, Muc6, Hapln3, Heatr5b, Cpap, Kif23, Cimap1a, Uvrag, Myo1a, Cenpl, Tmem150b, Ankrd11, Sh3pxd2b, Fbxo41, Zc3h13, Alpk1, Taf1c, Mapkapk5, Actrt3, Elavl1,
Son, Sorl1, Srsf3, Gorasp1, Lyst, Irf3, Lrp3, Amotl1, Cpsf6, Eloc, Fancm, Dgcr8, Thbs1, Dzip3, Vta1, Utp25, Kif20a, Ipo5, Zmpste24, Ccr6, Ap3m2, Ankib1, Prkacb, Tcf4, Patl1,
Zkscan8, Urb1, Abo, Soat2, Cnst, Rhoh, Bco2, Tor1aip2, Irgm1, Ubap2l, Kmt5a, Nom1, Taf1d, Anln, Robo3, Dph2, Mib2, Sec23ip, Tiam2, Mosmo, Cmip, Ube2c, Usp10, Gm43367, Akap11,
Ncapg2, Fam169a, Pex16, Hltf, Clec4d, Tmem33, Dbf4, Champ1, Txnrd1, Kyat3, Adck1, Rab28, Ipo11, Zdhhc5, Pop4, Sec24b, Nup133, Psme4, Stk11ip, Gtf3c5, Marchf8, Ddx4, Hnrnpdl, Cdc42bpa, Dock11,
Nsl1, Traf2, Slc25a12, Dcakd, Sir2l1, Kcnq4, Lrp1b, Tsen54, Kcnk13, Wdr62, Pdpr, Zscan12, Mgat4a, Phactr2, Polr3f, Ppif, Osbpl3, Cyb5r1, Ubfd1, Gng7, Mat2b, Slc30a7, Pwwp3a, Taf15, Hpf1,
Vsig2, Babam1, Timmdc1, Tbrg1, Kif2a, Tmem232, Rpgrip1l, Ppp1ca, Tsr1, Acvr2a, Ascc3, Mapk6, Ubxn6, Fech, Atf7ip, Itm2c, Lmnb1, Rbl1, Tnfaip1, Aak1, Dnajc27, Per1, Rab12, Drp2, Gga2,
Pyroxd2, Capns1, Septin2, Thsd7a, Bcr, Mapkbp1, Kat6b, Ewsr1, Rab31, Ufm1, Btaf1, Nbas, Ttc1, Wasl, Wdr70, Zfp260, Smc6, Pdgfc, Clcn7, Vps35, Herc4, Brox, Tmem263, Unc13c, Mettl23,
Klc1, Atg10, Tdrd9, Rnf19a, Nr1i2, Lgals8, Fmnl2, Larp4, Ywhae, Tysnd1, Ssxa1, Map3k4, Marchf6, Sdk2, H1f8, Vars1, Kif15, Kpna4, Fhad1, Arid2, Cep131, Hmg20a, Aph1a, Ino80, Kat2b,
Mylk4, Wdr45b, Tns3, Tmem94, Knl1, Hcls1, Stoml1, Mgrn1, Phf20l1, Klrg2, Pnpla6, Nap1l4, Mrpl10, Vps53, Lnpep, Rfx8, Cpeb4, Slx4, Slc22a16, Ago1, Cfap251, Mthfd1l, Drosha, Sec16a, Vps13d,
Ccdc6, Ecd, Hbs1l, Sycp2l, Ppp1r15a, Ttc21a, Telo2, Etv3, Smarcal1, Pkn1, Rbm26, Slc25a51, Il1r2, Gls, Mmp16, Slc60a2b, Tkfc, Cd96, H2-M3, D430041D05Rik, Stx17, Prrc2c, Tdrkh, Bub1, Cadm2,
Tpte, Csmd1, Zfp438, Abra, Ndufs1, Pkd2, Rnf121, Dusp22, She, Mccc2, Fcer1g, Nif3l1, Krabd5, 4930578I06Rik, Slc26a6, Tpgs2, Ttc3, Ttll5, Maml1, Nudt7, Wdr41, Zc3h7a, Crcp, Mybbp1a, Hif1an,
Prkar1b, Gpr176, Tarbp1, Slc68a1, Zfp292, Pold3, Bcl3, Agfg2, Vav1, Spred1, Fchsd2, Cpd, R3hdm4, Slmap, Gmds, Cit, Cep112, Cep89, Clasp1, Spen, Cdc27, Rpl3l, Itgb7, Mcrip2, Ep300,
Rfng, Ubr3, Ankrd31, Tnrc18, Gm32687, Abca8b, Fhod3, Ppara, Ankrd13b, Adam22, Srcap, Cstf2, Rrp1b, Vmo1, Mad1l1, Med24, Top3b, Klf10, Tnrc6a, Thoc2, Stx11, Ddx5, Ada, Pcm1, Enthd1,
Slc1a5, Sidt1, Arb2a, Stambp, Dusp16, Colgalt2, Il15, Rapgef6, Iba57, Smim12, Ankdd1b, Usp31, Tasor, Pum1, Tpp2, Ildr1, Wdr35, Ptprj, Gas2, Klf7, Entpd7, Tekt2, Traj19, Parp14, Clec2i,
Kctd2, Mink1, Eif4enif1, Dennd4c, Fer, Pphln1, Dync1li1, Efcab7, Tmem14c, Arhgef6, Svip, Xxylt1, Mvp, Poli, Cdhr2, Adarb2, Pigg, Igf2bp3, Rnft1, Tnpo3, Rgs12, Dip2a, Ythdc1, Bltp2, Rxylt1,
Fkbp5, Laptm4a, Zfp707, Dpp8, Triml1, Cd59b, Slc35b4, Qsox1, Pcnx4, Ate1, Elmo1, Sprtn, Gigyf1, Phf7, Arhgap44, Ndufab1, Afg2b, Zfp2, Cabin1, Smpd2, Fndc1, Flnb, Kidins220, Kel, Hmmr,
Ulk1, Map3k1, Ubr7, Meg3, Septin7, Mapre2, Ergic3, Zscan26, Kif1b, Muc5b, Lrig2, Hacd1, Plekhb1, Armc8, Ccs, Itm2a, Mrpl33, Usp37, Zfp263, Stam, Basp1, Adamts3, Tfpt, Efcab14, Ift38,
Scarf1, Dhx9, Fxyd7, Tespa1, Map2k1, Cd180, Pde11a, Rps2, Cfap58, Rtcb, Wnt16, Mfge8, Eef1akmt1, Bsnd, Poglut1, Rasgef1a, Ppp1r21, Mars1, Pip4k2a, Atg16l1, Myo16, Atxn2, Allc, Bnip1, Gtf2f2,
Utrn, Spmip4, Celf5, Ddx51, Sptb, Nhlrc2, Zfp449, Elovl6, Smim35, Gphn, Brca2, Haus2, Pnpla2, Marchf9, Dph3, Slc18a2, Hemgn, Nucb2, Hivep2, Kif1c, Anapc4, Ncoa4, Nek11, Haus7, Sema7a,
Tmprss15, Aifm2, Rab44, Tom1l2, Caap1, Rest, Ncbp1, Nfia, P2rx4, Osbpl7, Gpr107, Llph, Scai, Ccdc91, Ubxn2a, Pcsk4, Got1, Spopl, Dnhd1, Elane, Plxnb1, Kntc1, Stap1, Glipr2, Chrnb2,
Map4k1, Prkag2, Lat2, Gpatch11, Tbc1d31, Rab27b, Ddx20, Cd7, Zswim6, Rogdi, Dcbld2, Snx22, Epha4, Nup210l, Gabrr2, Hey2, Cbs, Ugcg, Engase, Muc4, Aasdh, Gm973, Foxred2, Dmd, Brd8,
Ddx18, Cfap52, Actr6, Acap2, Atosa, Mgat1, Taok1, Faah, Ank3, Npnt, 1700066M21Rik, Cul1, Zfp395, Arfip1, Nfic, Gpr108, Radil, Mef2a, Spop, Gad1, Cyb5r3, Nt5e, Stk32b, Snhg14, Or8b51,
Man2b1, Fanci, Tpmt, Best1, Pard3b, Daam1, Cfap70, Samd4, Dhx35, Dock3, Eda2r, Itga8, Stn1, Ptprs, Elp1, Kif13b, Zbtb41, Mdh2, Cnot2, Snx24, Pip4k2c, Adam23, Epcam, Itgb1, Rrp1,
Ube2q2, Zbtb11, Pld1, Airim, Prkd3, Acacb, Samsn1, Dnajc15, Ank, Rad18, Rc3h2, Nipsnap2, Rev3l, Vps39, Sppl2a, Ppih, Pank4, BC034090, Dmc1, Plk2, Trim46, Tlr2, Uhmk1, Tob2, Scrib,
Sidt2, Dctn4, Gpatch2l, Arhgef2, Muc20, Kcnh5, Lyrm7, Arhgap15, Usp49, Atp11b, Akap10, Pwp2, Itgb1bp1, Lrch4, Ephb4, Nme9, Ankzf1, Fbxo11, Lancl2, C330018D20Rik, Astn2, Nup188, Trim45, Ncapd3, Farsb,
Dstyk, Tnks, Parg, Tfb2m, Frey1, Hipk1, Nadsyn1, Polr3b, Ephx4, Flt4, Tspan4, Phc2, Vwa3a, Aplp1, Opalin, Bap1, Ssrp1, Creb3l4, Ano9, Anks4b, Mrpl46, Col19a1, Ccdc171, Patj, Rtf1,
Myrip, Ntrk1, Cdh23, Pknox2, Fbxl20, Plbd2, Tceanc, Khdrbs1, Vsig10, H2-DMb1, Agtpbp1, Cep41, Creld1, Zfp407, Bckdhb, Slc72a1, Cop1, Sh3bp5l, Hsd11b2, Rap1gap2, Ttc8, Agmat, Acsl1, Mbd2, Ndufb3,
Tbxas1, Rcc2, Prrt4, Ankrd46, Tnfrsf25, Adcy8, Otogl, Oard1, Edaradd, Pde4dip, Tkt, Hspa9, Prpf8, Atp1b2, Samd15, Il18, Arhgap4, Usp36, Dhx57, Man1a, Trp53bp2, Marcks, Carm1, Map3k19, Tead1,
Ptpn13, Tbxa2r, Bzw1, Scarb2, Osbpl8, Tln2, Cept1, Garnl3, Gpatch2, Dtx3l, Rimkla, Dcxr, Usp47, Klf12, Stk25, Lrrc2, Brd9, Opn5, Aimp1, Ski, Hcfc2, Ubac2, Tll2, Rmdn3, Arhgap32,
Phtf1, Bbs4, 4933427D14Rik, Zfp764, Snx25, Pdlim2, Slc7a7, Sestd1, Casp3, Kif5b, Grk2, Smarca5, Gpr61, Eif4g3, Poln, Rbm5, Tmem64, Rad51b, Antxrl, Poc5, Vcl, Susd6, Cltrn, Erap1, Dnah14,
Psmd6, Zmat3, Bmpr2, Eif2ak4, Cap1, Aldh3b1, Npat, Spn, Smarca2, Spib, Slc38a6, Slc38a10, Emc8, P3h4, Fermt1, Tmco6, Spsb4, Nhsl1, Brap, Slc25a36, Pde7b, Piezo2, Ifi35, Atg13, Wsb1,
Gfod2, Osbpl1a, Dcaf8, Kcne3, Nrxn1, Il17ra, Gtpbp4, Itprid1, Poldip2, Asap1, Eif4h, Tpcn2, Ash2l, Setd1b, Nagpa, Clcn4, Dnah12, Rnase6, Lrrc42, Atp9b, Pum3, Zfp445, Abtb1, Usp30, Pds5b,
Myh10, Csmd3, Strada, Arhgef17, Eif3k, Ppp1r10, Ddx47, Chaf1b, Ago4, Jam2, Rab11fip1, Atp2b2, Pdss2, Hnrnpl, Ubxn7, Swt1, Cotl1, Plekhg6, Trpm2, Plcl2, Cped1, Zfp11, Mrpl13, Ldaf1, Rspry1,
C8g, Alg11, Arhgap23, Pvt1, 4931414P19Rik, Yrdc, Cnih4, Ltbp3, Hccs, Cables1, Pkd1l2, Sh3tc1, N4bp2, Pdia3, Nbeal2, Bcat1, Ralgds, Bicc1, Arih2, Gpsm1, Pgbd1, Snhg16, Slc16a7, Mettl14, Pou2f1,
Asb2, Slc4a7, Trpa1, Dusp11, Heatr3, Heatr1, Dennd11, Siae, Frmd4b, Tsen2, Ripk2, Hip1r, Pfkl, Ppig, Mboat2, Lrpap1, Slc25a5, Mtrex, Zbtb37, Ccdc141, Myd88, 9430015G10Rik, Ttc12, Celf1, Serp1,
Cand1, Il17re, Shc3, Paxip1, Nfe2l1, Zc3h7b, Drc2, Pdzd9, Ranbp17, Chm, Col17a1, Ptgr2, Ints14, Pram1, Cdc6, Crybg2, Zfp790, Prrc2b, Mlec, AI837181, Zkscan3, Preb, Zcchc14, Exoc5, Ighmbp2,
Noc3l, Rfxank, Bphl, Smad2, Ect2l, Rnh1, Nme8, Tmem182, Ankrd13a, Scyl3, Rad54b, Ppard, Fgfr4, Lrp2, Knstrn, Eloa, Litaf, Qrsl1, Zcchc7, Atg9a, Zfp831, Ranbp1, Lama3, Rps8, Dgkq,
Heatr4, Cacul1, Bbs1, Strip1, Ints15, Polr3e, Zfp541, Akap13, Odad2, Ppm1g, Morc1, Pttg1, Inpp5k, Fundc1, Ccdc7a, Pfkfb4, St8sia6, Scn3a, Mapk8ip2, Abcb10, Abr, Cep78, Mxi1, Cd99, Ercc8,
Faap100, 4921517D22Rik, Tmem218, Mro, Cx3cr1, Farp2, Pds5a, Ccndbp1, 2210408I21Rik, Abat, Bace1, Klc2, Fgf17, Ccdc66, Has2, Ube4a, Ech1, Sema5a, Trim36, Zswim4, Pkn2, Bltp1, Fam20c, Aqr, Gyg1,
Gucy1a1, Satb2, Acss1, Dnajc1, Shcbp1, Mtch2, Sla2, Gabrb2, Uhrf1, Tmpo, Elovl7, Acox2, Mrpl20, Hk2, Mthfd1, Srp19, Cln3, Ankrd16, Mtor, Mcm3ap, Nol11, Dzip1, Tmem259, Treml4, Plcxd1,
Qtman, Tada2a, Cdc25a, Cd83, Cux1, Dnai7, Dhx36, Akr1e1, Map7, Vac14, Map3k8, Cul2, Cmtm2b, Pdxdc1, Ubr1, Hsph1, Pabpc1, Fam98b, Tlk1, Lrrc14b, Macc1, Brd3, Cchcr1, Gstm5, Lin28a,
Sorbs1, Wdpcp, Tk1, Ces2h, Timm21, Hdac2, Nup107, Tmem45b, Naa25, Catsper2, Bdp1, Ccdc163, Spock3, Peli1, Mre11a, Zscan29, Ralgapb, Blmh, Usp13, Fhip1b, Med23, Elp3, Vma21, Mthfsd, Gabpb1,
Tnfrsf9, Btbd8, Csnk1a1, Rmdn1, Ppp4c, Srm, Bmp1, Dnaaf10, Tbl1xr1, Cd99l2, Map4k5, Sfxn5, Wrn, Tfap2e, Zfp354c, Cdkn2c, Igsf9b, Secisbp2l, Nsd3, Adgra3, Dmtf1, Srrd, Tjp1, Myh13, Sfxn1,
Gatb, Ankrd13c, Slc8a3, Ak4, Rapgef2, Abt1, Pgs1, Ppp2ca, Ugt3a2, Exoc6b, Sgpp1, Mrps5, Endov, Galk2, Mctp2, Exoc3, Wwtr1, Slc35a5, Antxr2, Entpd4, Mto1, Cyp4f39, Mrps9, Focad, Cul5,
Pgam5, Gpatch8, Tmem50b, Golga3, Zp2, Spire1, Pcmt1, Cbx5, Alg5, Atf1, Tomm40, Brd10, Cdh13, Eed, Ddx59, Hormad1, Zmym2, Mir100hg, Snrnp48, Spryd3, Mov10, Tmf1, Aldh18a1, Man2a2, Smyd4,
Mbnl1, Paip1, Rp2, Man2a1, Dclre1a, Nudt16l1, Ube3d, Zfp512b, Plscr4, Ccdc174, Dtwd1, Rpn1, Arglu1, Esyt2, Naxd, Bod1l, Zfp58, Uba52, Baz2a, Ttyh3, Myo7b, Snrpe, Cd151, Arl6, Ubr5,
Aff1, Mylk, Yipf5, Aggf1, Lypd4, Nt5dc1, Uaca, Tafa2, Inppl1, Dynlrb1, Plekha6, Lrrc28, Nsun7, Plod1, Abcg1, Fah, Ncaph2, Ric1, Rgs14, Rictor, Rgl2, Fbn1, Pabir2, Fmn2, Fnbp4,
Ddx49, Ranbp9, Lcp1, Uvssa, Sar1a, Nemf, Rangap1, Sqstm1, Izumo4, Nuf2, Tchp, Nucks1, Zdhhc8, Pik3c2b, Garin1a, Erlin1, Morc3, Wfdc9, Nod1, Dlgap5, Dhfr, Entr1, U2surp, Serac1, Rbms1,
Tmem38b, Cpox, Slc25a22, Hcfc1, Astl, Capza2, Ccdc82, Ebp, Pop1, Ptprd, Oser1, Plppr3, Cic, Fez1, Traf5, Nlrp14, Eif5, Atrnl1, Cfap20dc, Dock10, Mtf2, Cwc22, Dsc2, Atp2b4, Scfd2,
Vps36, Dnajc3, Zer1, Fktn, Zzz3, Kdm5a, Clasp2, Dpysl2, Cyb5b, Borcs5, Adra1d, Tmem120a, Snx2, Gstcd, Nfx1, Gpc3, Scmh1, Spam1, Itpripl1, Herc6, Wdr19, Ppp2r3d, Tmem186, Ankrd28, Gfpt1,
Erc1, Mcc, Oscp1, Myo15b, Arhgap10, Slc24a3, Chaserr, Fbxl16, Arel1, Sptbn5, Relt, Itfg1, Sec23a, Ppp4r2, Slc4a5, Nsd2, Srebf1, Ube4b, Tlr5, Fpgs, Nup88, Tfdp1, Cdcp1, Plcl1, Irgq,
Rsph4a, Abca7, Cercam, Plcd1, Copa, Trmt6, Cited2, Zxdc, Asb7, Banf1, Dnajc10, Dcun1d3, Lmln, Taf1, Fam193b, Birc3, Ap3b1, S100z, Slc26a9, Tmem68, Ell3, Pdp1, Mpo, Xrn1, Mef2d,
Nacc2, Afmid, Tmem86a, BC004004, Appl1, Prim2, Zgrf1, Cpne2, Dhrs9, Wdfy4, Ca14, Eif3f, Rbbp9, Hspa4l, Top1mt, Pcsk7, Mtfr2, Polr1e, Micall2, Tcf12, Parvb, Psma1, Mettl4, Chn1, Tnfaip8,
Nusap1, Slc5a10, Clasrp, Zmynd8, Cwc15, Ephb6, Rspo4, Mphosph6, Gabbr1, Dennd3, Nlrc3, Ica1l, Edc3, Gkap1, Rab34, Sptlc2, Zyg11a, Auh, Rcor3, Alcam, Enam, Selenoi, Slc4a10, Mff, Plxnb2,
Orc3, Acox1, H2-Q1, Hadhb, Hhla1, Slc22a15, Pold1, Tmem126b, Atp5f1a, Filip1, Foxk2, Nol6, Loxl4, Nomo1, Idi1, Mfhas1, Steap3, Akt3, Tbl1x, Gsap, Lig3, Scn5a, Aoc2, Chrac1, Suv39h2,
Cul9, Lrguk, Lca5, Rasal2, Pygb, Ift25, Ints1, Secisbp2, Nbeal1, Pknox1, Prep, Bptf, Per2, Rad17, Ttll10, P2ry6, Msl2, Krt1, Mill2, Slc37a2, Rcn3, Zfr, Slc25a26, Atad3a, Slc12a7,
Kdm3b, Snx18, Ankrd27, Prg4, Brf1, Foxn2, Dusp19, Pdzd7, Mmp21, Sirt3, Zfp804a, Nip7, Clec7a, Gnptab, Gas7, Hsp90ab1, Mamdc4, E2f5, Ilkap, Ccnh, Itsn1, Ccnyl1, Sik3, H2-Aa, Evi5,
Epsti1, Rbm22, Fbh1, Kat8, Wars2, Pnrc1, Rtn4ip1, Kif24, Lrsam1, Nat1, Pikfyve, Rag1, Cdh24, Rps6ka2, Ubash3b, Tbc1d16, Ccdc126, Zfp65, Acsl5, Sh3tc2, Mical2, Ptbp1, Tex264, Capzb, Ppm1a,
Gbp3, Kmt2d, Pou2af1, Med13l, Rpgrip1, Robo1, Adgb, Supt5, Pdcd5, Hbp1, Cacna1c, Miat, Mcm7, Pola1, Kif21b, Pdcd11, Myo3a, Sirt4, Slc7a11, Mpv17l2, Nfyc, Rad51, Kdm2b, Mtres1, Itih2,
Bmf, Ddx27, Xpnpep2, Ube2h, Tbc1d30, Acadvl, Fto, Ksr2, Tradd, Gpr143, Mtmr2, Ttll4, Slk, Fzd5, Wdfy3, Tfip11, Sntb1, Zpbp, Rrm2b, Stxbp5, Atp5mj, Cnbp, Smarcc2, Mrtfb, Arhgap26,
Mctp1, Nudt19, Fbxl17, Zdhhc17, Daglb, Sybu, Ddrgk1, Prss36, Virma, Amdhd1, Bach1, Jakmip3, Tmem161b, Eaf1, Csnk1g1, Grip1, Canx, Arnt2, Gabra4, Anxa10, Sh3bp4, Cdc40, Ptar1, Mtmr14, Eps15,
Eif3e, Snx29, Cct8, Cav3, Gbf1, Ccnb1ip1, Atp6v1c1, Aebp1, Akr1c21, Cep152, Efcab12, Rif1, Tgfbrap1

Shown not to apply (6):
- Cyp1a1 : no association, ISO PMID:19456854
- Ephx1 : no association, ISO PMID:20731606; ISO PMID:22200898
- Ercc1 : no association, ISO PMID:20141440
- Ercc2 : no association, ISO PMID:23397959
- Gstt1 : no association, ISO PMID:9164324
- Nat2 : no association, ISO PMID:11352872

Further genes annotated to more specific terms (49):
Akt1 Bcl2l10 Birc5 Cbr3 Cebpe Cldn14 Col6a3 Ctcf Dapk2 Dcaf7 Defa3 Dhcr7 Dhodh Epor Erbb3 Gli1 Gli2 Gmps Hoxb9 Ier2 Ifng Il17a Itgb2 Kmt2e Lep
Ltc4s Mdga1 Me1 Mir15a Mir16-1 Mrtfa Msh2 mt-Nd6 Mtarc2 Ncam1 Pcf11 Plat Pparg Prkar1a Rap1gap Retn Samd9l Slc9a2 Slit2 Smo Sncb Thbd Tmem127 Trib3
